# sialic acid:proton symporter activity

Organism: Escherichia coli K-12
Source: Gene Ontology annotations
Aspect: molecular function
Evidence codes: EXP inferred from experiment; IBA biological aspect of ancestor; IDA direct assay; IEA electronic annotation

Enables the transfer of a solute or solutes from one side of a membrane to the other according to the reaction: sialate(out) + H+(out) = sialate(in) + H+(in).

Genes annotated directly (1):
- nanT (N-acetylneuraminate:H(+) symporter): enables, IDA PMID:22167185; EXP PMID:23848303; IBA; IEA

Identifier: GO:0015538
Synonyms: sialic acid:hydrogen symporter activity
Parent terms: is a sialic acid transmembrane transporter activity; is a solute:proton symporter activity
